# MYOG (myogenin)

Organism: Homo sapiens
Source: UniBind robust binding sites
Method: ChIP-seq peaks with a well-placed motif match, within 1000 bases of a transcription start site; from most of the collection's experiments

Genes with a site, most supported first (1542):
RPL22, VAMP3, RERE, MIR6728, KIF1B, ENSG00000253086, NPPA, ENSG00000275915, AL357873.1, KAZN, TMEM51, TMEM51-AS1, SLC25A34, ENSG00000237938, ENSG00000227959, TMCO4, RNF186, ENSG00000226664, MDS2, LOC107984928, HMGN2, ARID1A, ENSG00000290006, TAF12, ENSG00000229388,
RN7SL371P, PEF1, ENSG00000235790, AC114488.3, SYNC, FNDC5, TRIM62, MIR3605, PHC2, ENSG00000233246, SMIM12, GPR199P, ZMYM4, TRAPPC3, MAP7D1, UTP11, ENSG00000238063, MACF1, PPIE, LINC02811, MYCL-AS1, ENSG00000228477, NFYC, MIR30C1, HIVEP3,
MED8, SZT2, HYI, HYI-AS1, UROD, HECTD3, MAST2, MIR4421, MIR6500, ENSG00000213478, RNF11, NRDC, ZYG11B, SCP2, GLIS1, LOC101926907, ENSG00000290013, MIR4711, DOCK7, DOCK7-DT, ATG4C, ITGB3BP, EFCAB7, ENSG00000234784, SGIP1,
RNU6-1031P, RNA5SP22, CTBS, DNAI3, BCL10, ENSG00000223653, LOC105378831, GBP2, RN7SL653P, BRDT, DIPK1A, ENSG00000289544, FNBP1L, BCAR3, ALG14, DPH5, DPH5-DT, ENSG00000226822, PRPF38B, ENSG00000290126, CYB561D1, LOC101928718, OLFML3, NRAS, ENSG00000233730,
AL136376.1, TRIM45, ENSG00000228453, HJV, LOC128071544, RN7SL473P, GOLPH3L, MINDY1, CDC42SE1, MLLT11, TPM3, AL162591.2, KCNN3, PBXIP1, TSACC, CCT3, BCAN-AS2, PEA15-AS1, ENSG00000233691, ADAMTS4, NDUFS2, FCRLA, DDR2, PBX1-AS1, RXRG,
ENSG00000234142, POGK, STYXL2, BLZF1, NME7, ENSG00000231424, FMO4, DNM3, MIR199A2, ENSG00000230630, C1orf105, TNFSF4, AL137796.1, AL136987.1, B3GALT2, TNNT2, TNNI1, CSRP1, PPFIA4, NPM1P40, LINC01353, BTG2, LEMD1, AL590138.1, LAMB3,
C1orf74, AL034351.3, HHAT, VASH2, PROX1, PROX1-AS1, AL606537.1, DUSP10, DISP1, LOC101927143, WDR26, LOC102723834, LEFTY1, ENSG00000287627, MRPL55, RN7SKP276, ACTA1, LOC124904546, C1orf198, TTC13, ENSG00000289377, LNCATV, HMGCS1P1, ZBTB18, ENSG00000225401,
DESI2, ENSG00000227953, ENSG00000289920, ENSG00000235410, AL139405.1, RAB18, MPP7, ENSG00000232624, SVIL, ENSG00000289386, AL359532.1, LOC124906892, ENSG00000286694, ZNF32, DEPP1, C10orf71, ENSG00000236208, ANK3, ARID5B, ADO, MYPN, VSIR, SPOCK2, MSS51, ZSWIM8,
PRXL2A, TSPAN14, RGR, ENSG00000280560, ANKRD1, FRA10AC1, TM9SF3, SLF2, AL138762.1, ENSG00000166272, BORCS7, ENSG00000270316, AL358790.1, AL121929.1, STN1, MIR609, AL589166.1, HABP2, CASP7, PLEKHS1, ABLIM1, GFRA1, LOC107984273, AC009988.1, TACC2,
AL731577.1, UROS, BCCIP, AL589787.2, C10orf90, AL158166.1, ENSG00000232259, AC131934.1, KRTAP5-3, MMP26, OR51T1, ENSG00000270435, TAF10, EIF3F, LMO1, SBF2, AMPD3, LOC124902629, ENSG00000289919, RRAS2, NAV2, NAV2-AS5, ENSG00000254453, ENSG00000254906, BBOX1,
AL353699.1, LOC124902847, AC090692.3, AC090692.1, ENSG00000280321, AC010768.2, AC090589.2, MADD-AS1, LOC105369329, LRRN4CL, PPP1R14B, PPP1R14B-AS1, LINC02723, NEAT1, ENSG00000277599, ENSG00000278050, ENSG00000279243, AP000769.6, MALAT1, ENSG00000254610, ENSG00000290995, ENSG00000279459, KRTAP5-8, INPPL1, ENSG00000276109,
SPCS2, XRRA1, TSKU, TSKU-AS1, RAB30, CCDC90B, DLG2, TMEM126B, CCDC89, SYTL2, BIRC3, LOC101928535, ENSG00000270969, ATM, ZC3H12C, LOC100132078, CRYAB, HSPB2, HSPB2-C11orf52, AP003100.2, FXYD6, FXYD6-FXYD2, TMEM25, TTC36-AS1, USP2-AS1,
ENSG00000289391, RNU6-256P, SCN3B, VWA5A, TMEM218, ENSG00000289631, KRT18P59, AP000842.1, ENSG00000257271, ENSG00000289223, ENSG00000285735, CACNA2D4, AC005342.2, LOC124902860, TSPAN9-IT1, ENSG00000242444, IFFO1, LRRC23, ENSG00000256552, AICDA, AC006581.1, ENSG00000256720, LOC105369728, ENSG00000291107, GSG1,
LINC01559, AC092112.1, AC092110.1, PLEKHA5, ABCC9, ETNK1, ETNK1-DT, RASSF8, RASSF8-AS1, ERGIC2, LINC02386, RNU6-494P, PFKM, FAIM2, LIMA1, TMT1A, ENSG00000289695, ACVRL1, TAMALIN, NR4A1AS, KRT80, KRT7-AS, ENSG00000284883, MAP3K12, TARBP2,
AC023509.3, ATP5MC2, CBX5, HNRNPA1, COPZ1, ENSG00000289854, OR10P1, BLOC1S1, ENSG00000258311, CD63, CD63-AS1, ERBB3, MYL6B, ANKRD52, BAZ2A, STAC3, ARHGAP9, MARS1, DTX3, ENSG00000287908, OS9, ENSG00000279411, SRGAP1, AC135895.1, ENSG00000213344,
ENSG00000256083, GRIP1, NTAN1P3, LINC02408, LINC02420, IL22, ENSG00000251301, NUP107, LOC100507250, BEST3, TPH2, ENSG00000279939, LINC02391, ENSG00000205056, MIR5700, RN7SKP11, ENSG00000257920, RNU4-41P, RN7SL176P, IGF1, AC084364.3, TTC41P, CHST11, ENSG00000289557, AC011595.2,
CORO1C, LOC124900333, ENSG00000280110, SSH1, AC084876.1, ENSG00000280426, MAP1LC3B2, RNA5SP374, SIRT4, CLIP1, ENSG00000289831, CDK2AP1, LOC105370047, ENSG00000279527, AC117500.3, CNOT4P1, LOC101928764, SACS, TNFRSF19, SHISA2, LINC00415, ENSG00000229609, KATNBL1P1, RNU6-53P, HMGB1,
AL353648.1, ALOX5AP, ENSG00000237879, ENSG00000236094, FRY, BRCA2, ZAR1L, STARD13, ENSG00000234535, SPART, UFM1, LINC00571, FREM2, ENSG00000225221, ENSG00000229473, ENSG00000176124, DLEU2, ENSG00000275559, ENSG00000276089, AL158195.1, RNASEH2B, RNU7-88P, DOCK9, ASNSP3, ENSG00000279237,
ENSG00000233644, MCF2L, TTC5, AL356019.1, PIP4P1, PNP, ANG, RNASE4, ENSG00000259171, SLC7A7, FITM1, KLHL28, TOGARAM1, ENSG00000258503, DDHD1, DDHD1-DT, AL163953.1, RPL7AP4, ENSG00000258656, RNU6-398P, RHOJ, SPTB, ENSG00000287385, DCAF5, AL391262.1,
SLC39A9, ERH, LOC646548, TTC9, TTC9-DT, ENSG00000259115, ENSG00000258425, LINC02288, AC007686.2, ENSG00000201384, GTF2A1-AS1, STON2, ENSG00000258675, FLRT2, RNU6-835P, ENSG00000258752, NRDE2, ENSG00000275198, DGLUCY, ENSG00000287111, SNHG10, SCARNA13, BDKRB1, LINC01550, AL162151.1,
EML1, RNU1-47P, ENSG00000275161, LINC02346, BMF, PLCB2, CCDC32, ZNF106, TP53BP1, MAP1A, SHF, ENSG00000259433, GATM, GABPB1-IT1, RPS13P8, PYGO1, ENSG00000285805, ENSG00000260870, RPS13P7, AC084781.1, ANXA2, TLN2-AS2, OAZ2, PLEKHO2, SLC51B,
HACD3, DENND4A, DIS3L, DIS3L-AS1, SMAD3-AS1, AC048383.1, UACA, THAP10, LRRC49, PKM, NPTN-IT1, UBL7, UBL7-DT, CSPG4P13, SH2D7, ENSG00000291212, ABHD2, AC013565.3, FAM174B, ENSG00000258754, MCTP2, ENSG00000259664, TTC23, LRRC28, LYSMD4,
AC019254.2, SELENOS, NOXO1, IL32, TRIDDENT, VPS51P1, RBFOX1, ABAT, ZC3H7A, AC136443.3, MIR3179-1, AC138932.5, NDE1, MARF1, MIR484, LINC01567, ENSG00000262587, LCMT1P1, LOC100128079, Y_RNA, ENSG00000284649, AC012645.4, TBC1D10B, ZNF668, AC135050.4,
LINC02168, LINC02140, LOC105371272, ENSG00000288753, ENSG00000263126, RNA5SP429, VAC14, ENSG00000279412, ENSG00000279123, AC099508.1, BCAR1, AC009163.4, BCO1, GAN, ENSG00000289067, LINC02139, AC135012.2, LINC01082, FOXL1, ENSG00000260795, WDR81, MIR22HG, WSCD1, GABARAP, ENSG00000279641,
CHD3, BORCS6, ENSG00000251537, AC005324.5, ENSG00000226478, LOC644909, MIR33B, ENSG00000280198, PRPSAP2, ENSG00000289213, RPS2P46, SPECC1P2, LINC01563, RSKR, AC005726.1, AC010761.4, MYO18A, ENSG00000263435, RPL23, SNORA21, RARA, RARA-AS1, KRTAP3-3, KRTAP2-5P, KRTAP4-7,
KRTAP4-16, KRTAP4-1, KRTAP9-1, ENSG00000248807, ENSG00000278954, NAGLU, ENSG00000266929, ENSG00000267765, PTGES3L-AARSD1, RUNDC1, PTGES3L, NBR1, ENSG00000267002, ETV4, HEXIM2-AS2, KANSL1, KANSL1-AS1, MYL4, ENSG00000263787, AC027801.3, H1-9P, TMEM100, RNF126P1, MSI2, CUEDC1,
AC015813.1, MTMR4, ENSG00000289147, YPEL2, MIR4729, WFDC21P, LOC100996660, AC025048.7, AC005746.3, PSMC5, FTSJ3, PRR29, SNORD104, SNHG25, SNORA50C, ENSG00000281311, ENSG00000265982, ENSG00000264630, ARSG, LINC01497, FDXR, ENSG00000270993, JPT1, H3-3B, LOC105274304,
AC111182.1, AC111170.1, TK1, AFMID, SCAT1, TIMP2, C1QTNF1, LOC124904072, ENSG00000279273, PVALEF, LINC03048, NPLOC4, AC145207.7, ENSG00000176912, ENSG00000266397, MYL12A, AP005329.3, MYL12B, ENSG00000262001, LRRC30, AP001099.1, ENSG00000266955, AC011731.1, ENSG00000264345, GAREM1,
LOC112268208, DTNA, MYO5B, AC027584.1, LINC01416, AC009271.1, NEDD4L, AC105105.2, AC090409.1, ENSG00000289724, AC005909.2, CCDC102B, LOC100421257, TIMM21, AC012101.1, ABCA7, DOCK6, RAB3D, TMEM205, CCDC159, PKN1, SYDE1, MRPL34, ENSG00000259242, ZNF737,
AC008798.2, ZNF536, ENSG00000289187, ZNF383, PPP1R14A, ENSG00000267748, RINL, FBL, PLD3, SERTAD3, SERTAD3-AS1, PCAT19, AC243960.3, ENSG00000289298, ERF, ENSG00000268643, L34079.2, MIR4531, DMPK, LOC93429, DACT3, DACT3-AS1, MIR3190, MIR3191, MAMSTR,
HRC, PRMT1, FUZ, PTOV1, PTOV1-AS1, TBC1D17, AKT1S1, MYBPC2, ENSG00000289950, ZNF321P, ZNF331, MYADM, TNNT1, SSC5D, SBK2, ZIM2-AS1, RPS5, LINC01250, ALLC, LOC105373418, KCNF1, AC012456.2, MIR3681HG, MYCN, MYCNOS,
AC010745.2, AC104623.1, ENSG00000279663, SMC6, LAPTM4A, ENSG00000235497, ENSG00000224361, NCOA1, FOSL2-AS1, AC074011.1, RNA5SP89, CLIP4, LOC100271832, LTBP1, RASGRP3, PIRAT1, ATL2, ENSG00000227028, ENSG00000289082, AC093702.1, RTN4, PPP4R3B, RNA5SP94, COMMD1, VPS54,
AC012368.1, SPRED2, ARHGAP25, AAK1, AC016700.3, DYSF, STAMBP, RTKN, MRPL53, VAMP5, RNF181, ENSG00000229498, ST3GAL5, RNF103, SMYD1, MIR4780, EIF2AK3, EIF2AK3-DT, ENSG00000248821, RPL31, LINC01870, MRPS9, MRPS9-AS2, FHL2, LIMS1-AS1,
MIR4435-2HG, AC010976.1, POLR2D, Metazoa_SRP, ENSG00000289974, LINC02631, AC092620.2, ZEB2, ZEB2-AS1, ENSG00000275372, LINC01911, MMADHC, MMADHC-DT, RNU6-601P, AC104777.1, NEB, ACVR1, KCNH7-AS1, FIGN, KLHL41, ENSG00000213981, DYNC1I2, ENSG00000232788, LINC01960, CHRNA1,
MIR1246, AC074286.1, IFT70B, TTN, CCDC141, AC021851.2, AC093639.2, ENSG00000227227, AKAP19, STK17B, LINC01923, SPATS2L, CFLAR-AS1, CDK15, ENSG00000225216, PPIAP68, ENSG00000227946, FN1, ENSG00000230695, GPBAR1, TMBIM1, CTDSP1, PLCD4, PRKAG3, CFAP65,
DES, GMPPA, MIR4268, ENSG00000226666, ENSG00000279015, AC062015.1, LOC124907995, CHRNG, DGKD, HJURP, ENSG00000231032, ASB18, RAMP1, LOC105373973, ENSG00000233806, FAM110A, FKBP1A, ENSG00000274322, MIR6869, ENSG00000241690, C20orf141, ADAM33, LINC01730, PRNT, GPCPD1,
BTBD3-AS1, FLRT3, LOC100286962, RRBP1, LINC00652, LCDR, RPL12P12, RIN2, KIZ, LINC00656, LINC03125, ENSG00000236168, ACSS1, ID1, ENSG00000289875, MIR3193, ABALON, TPX2, ENSG00000289492, ENSG00000228958, LOC124904972, AAR2, BLCAP, AL049812.2, AL035447.1,
TOMM34, TNNC2, ZNF334, ZMYND8, ENSG00000289848, ENSG00000289895, SULF2, AL357558.1, LOC105372640, AL121888.2, AL049541.1, B4GALT5, UBE2V1, AL161937.1, LINC01275, MTND1P9, AL354984.2, APCDD1L-DT, ENSG00000215440, MIR298, ENSG00000225806, AL160410.1, PPP1R3D, FAM217B, TAF4,
LOC105372705, AL357033.3, ENSG00000277496, DIDO1, AF127577.3, ENSG00000288536, MIR99AHG, AP001172.2, AP001442.1, AP001595.2, AP001596.1, MIR4759, MAP3K7CL, EPCIP, LINC01690, ITSN1, RCAN1, ENSG00000159216, ENSG00000288266, ENSG00000232608, B3GALT5, B3GALT5-AS1, ITGB2, AJ011931.2, ADA2,
CECR3, ENSG00000228045, MIR648, CLDN5, TXNRD2, MED15, P2RX6, ENSG00000284130, SDF2L1, AP000553.3, PPM1F, ENSG00000224086, IGLV7-46, IGLV5-45, ENSG00000253889, ENSG00000230821, ENSG00000211676, IGLJ5, LOC124900476, BCRP3, ENSG00000284233, ENSG00000231933, Z99774.1, MIATNB, ENSG00000275942,
ENSG00000276991, LOC105372980, ENSG00000289489, LOC105372988, LIF-AS1, LIMK2, APOL2, GTPBP1, ENSG00000235647, TNRC6B, MCHR1, Z85994.1, LINC01266, AC034187.1, CAV3, ENSG00000199815, LOC124900561, SETD5, AC022001.3, SNORA7A, IQSEC1, SH3BP5-AS1, C11orf98P3, THRB, RBMS3,
RBMS3-AS3, TGFBR2, AC112211.1, CLASP2, ARPP21, MIR26A1, LOC105377035, CTNNB1, PLXNB1, ENSG00000164053, ENSG00000243696, MUSTN1, LRTM1, WNT5A, ENSG00000244183, PRICKLE2-AS3, PDZRN3, PDZRN3-AS1, GBE1, CADM2, TOMM70, LNP1, ENSG00000232830, RPL24, ENSG00000244119,
PHLDB2, AC117509.1, TAGLN3, TMPRSS7, LINC02044, POLQ, ENPP7P4, TMCC1, AC130888.1, DNAJC13, PPP2R3A, STAG1, STAG1-DT, AC007159.1, AC110716.1, AC016933.1, ENSG00000249290, AC131210.1, PLOD2, CPB1, ENSG00000278234, MBNL1-AS1, MBNL1, AC117394.2, ENSG00000289885,
KPNA4, KRT8P12, LINC01322, BCHE, ZBBX, PDCD10, SERPINI1, AC007849.1, ENSG00000240704, NCEH1, AC108667.2, AC117465.1, FXR1, B3GNT5, VPS8, ETV5, LINC02028, ENSG00000225742, ENSG00000231770, TNK2, DRC9, RPL35A, RGS12, EVC2, EVC,
SORCS2, MIR4274, AFAP1, RNA5SP152, SLC2A9, LOC100129344, LINC02473, ENSG00000248444, RBPJ, ENSG00000248227, AC095057.2, CHRNA9, RNA5SP160, LIMCH1, SLC30A9, FRYL, SNORA26, DANCR, LOC107986281, MIR4449, LNX1-AS1, AC105384.1, RNU6-410P, AC108517.2, ENSG00000250277,
ENSG00000251284, PARM1-AS1, RNU6-145P, BMP2K, RN7SL127P, ENSG00000249307, MIR575, AC073840.1, MAPK10, PKD2, FAM13A, SNCA, GRID2, BMPR1B, MIR3684, MTTP, TRMT10A, LAMTOR3, ENSG00000251309, NFKB1, AF213884.3, AC096577.1, TET2, ENSG00000248778, KRT19P3,
RNU6-35P, ENSG00000249519, LINC02945, ANK2, ENSG00000228814, LOC102723896, NDST4, LOC124900187, PCDH18, LOC105377451, ENSG00000245112, RN7SKP235, ANAPC10, ABCE1, ENSG00000285713, LRBA, RPL6P11, C4orf46, WWC2-AS1, AC074194.1, CENPU, SNX25, AC107050.1, LINC02112, DNAH5,
FBXL7, PDE4D, DEPDC1B, ENSG00000287434, MAST4, TILRLS, AC010280.1, ENSG00000255883, ENSG00000251675, MSH3, DHFR, AC026726.1, AC104118.1, LUCAT1, RPS18P7, RGMB, LINC01950, ZRSR2P1, DCP2, RNU2-49P, DMXL1, ENSG00000249494, CSNK1G3, ENSG00000288766, LINC02240,
AC116362.2, MEGF10, MEGF10-DT, TGFBI, ENSG00000277859, ENSG00000120709, CDC25C, SIL1, SRA1, APBB3, SLC35A4, AC005740.4, HMHB1, ENSG00000253865, ENSG00000253852, TNIP1, ENSG00000289970, ANXA6, AC008641.1, SPARC, MIR378H, ENSG00000253630, CCNJL, C1QTNF2, AC008429.3,
LINC01484, CPEB4, HRH2, AC138956.2, NOP16, HIGD2A, DOK3, RUFY1, AC008443.4, MYLK4, ENSG00000145979, ENSG00000289257, RNU6-1114P, ENSG00000291336, ZNF184, AL021918.5, ZSCAN16, ZSCAN31, ENSG00000289467, ENSG00000290051, LINC00533, DDR1, MIR4640, C6orf47, MIR4646,
MIR3925, APOBEC2, TREM2, CCND3, ENSG00000223946, MYMX, NUDT19P4, ENSG00000279127, MIR206, MCM3, KLHL31, OGFRL1, FILIP1, TTK, ENSG00000230852, ENSG00000287789, BACH2, ENSG00000224944, PNISR, ENSG00000228506, ENSG00000228082, ENSG00000219088, FOXO3, SESN1, CEP57L1,
ENSG00000228624, KIAA0408, ENSG00000200895, ENSG00000219532, SLC2A12, AHI1, AHI1-DT, IFNGR1, LINC01625, PLAGL1, STX11, ENSG00000187103, STXBP5-AS1, STXBP5, AL078582.1, SYNE1-AS1, RGS17, CNKSR3, SCAF8, AL355297.2, MIR4466, SRP72P2, EZR, EZR-AS1, ENSG00000226032,
PACRG-AS3, Z97205.1, WDR27, PSMB1, TBP, RPA3, LOC100533631, COXFA4, AC007029.1, DGKB, LOC105375170, ITGB8, SNX10, AC005162.2, AC007036.3, LINC03013, ENSG00000274328, RNU6-565P, ELMO1, TRGV5P, TRG-AS1, TRGV3, TRGV2, GLI3, MRPS24,
LINC00957, ENSG00000285596, ENSG00000290758, OGDH, TNS3, LOC124901632, VSTM2A-OT1, ZNF736, LINC00174, LOC100996437, SBDS, AUTS2, SBDSP1, POM121, AC211476.2, FGL2, PCLO, ENSG00000224059, SEMA3D, ELAPOR2, TMEM243, AC003991.1, LOC100419447, ENSG00000228928, AKAP9,
AC000065.1, RNU6-10P, CASD1, SGCE, ENSG00000231170, RPS3AP26, MYL10, LRRC17, ENSG00000228393, ENSG00000243621, LSMEM1, FOXP2, MIR3666, ENSG00000004866, MIR6132, TSPAN12, NDUFA5, LOC100422325, TSPAN33, NRF1, AC078846.1, CPA5, ENSG00000274500, EXOC4, AKR1B10,
CNOT4, CREB3L2-AS1, ENSG00000239944, ENSG00000176510, ENSG00000289052, CDK5, SLC4A2, PRKAG2, ENSG00000290095, PRKAG2-AS2, AC099552.5, EN2-DT, UBE3C, NCAPG2, LINC00689, AC087269.3, NEIL2, FDFT1, TNFRSF10B, TNFRSF10B-AS1, LOXL2-AS1, PBK, LOC100130612, HMGB1P23, LOC107986935,
AC131254.2, WRN, PURG, AC124067.4, ENSG00000233170, LOC105379388, ANK1, PLAT, SMIM19, SPIDR, ENSG00000253455, ENSG00000253702, ENSG00000286878, SNTG1, AC064807.2, RPL26P26, ENSG00000288041, LINC03133, CHD7, TRIM55, ENSG00000253623, SULF1, EYA1, ENSG00000244295, LY96,
AC022778.1, LOC105375924, CIBAR1, CIBAR1-DT, SDC2, VPS13B, VPS13B-DT, ENSG00000202360, AP001330.1, NCALD, SLC25A32, DCAF13, ENSG00000253318, AP000428.2, EBAG9, EBAG9UORF, ENSG00000253438, PVT1, ENSG00000278324, ENSG00000229140, ENSG00000289316, PTK2, MAFA, KANK1, LOC124902108,
INSL4, PTPRD, ENSG00000289185, NFIB, AL137017.1, FREM1, AL512643.2, RNU6-559P, ELAVL2, AL161628.1, CAAP1, AQP3, TRBV20OR9-2, ENSG00000234122, GALT, ENSG00000258728, GBA2, SPAG8, CLTA, GNE, RNF38, POLR1E, FRMPD1, ENSG00000237557, PGM5P2,
ADGRF5P1, TMEM252, TMEM252-DT, LINC01506, TJP2, MAMDC2-AS1, C9orf40, ENSG00000203321, PCA3, GNA14-AS1, ENSG00000186940, ENSG00000237072, RNU4-29P, C9orf153, LINC02834, ENSG00000234323, PALM2AKAP2-AS1, LRRC37A5P, SHOC1, TEX48, TNC, ENSG00000234692, LINC01613, NDUFA8, MORN5,
RBM18, MRRF, ZBTB6, GPR21, SH2D3C, SLC25A25, URM1, NCS1, SARDH, TRAPPC2, ACE2, DMD, MIR1587, ENSG00000234570, ENSG00000233661, PJA1, NONO, MIR325HG, BRWD3, LOC124905202, SH3BGRL, HMGN5, APOOL, PABPC5, PABPC5-AS1,
ARMCX5, ARMCX5-GPRASP2, TCEAL8, PSMD10, ATG4A, ACSL4, ENSG00000289365, RTL9, RNF113A, NDUFA1, LOC105373334, XPNPEP2, SLC25A14, RAP2C, HTATSF1, ENSG00000225125, HCFC1-AS1
